SKP1
Homo sapiens, Harmonizome dataset Pathway Commons Protein-Protein Interactions

S-phase kinase-associated protein 1. This gene encodes a component of SCF complexes, which are composed of this protein, cullin 1, a ring-box protein, and one member of the F-box family of proteins. This protein binds directly to the F-box motif found in F-box proteins. SCF complexes are involved in the regulated ubiquitination of specific protein substrates, which targets them for degradation by the proteosome. Specific F-box proteins recognize different target protein(s), and many specific SCF substrates have been identified including regulators of cell cycle progression and development. Studies have also characterized the protein as an RNA polymerase II elongation factor. Alternative splicing of this gene results in two transcript variants. A related pseudogene has been identified on chromosome 7. [provided by RefSeq, Jul 2008] (NCBI Entrez Gene Database, 6500)

Link: http://www.ncbi.nlm.nih.gov/gene/6500
Set type: interacting protein
Association: protein-protein associations from low-throughput or high-throughput protein-protein interaction data
Measurement: association by data aggregation

Genes (1654):
OSBPL3, PDCD5, GNAI1, DNAJC7, HSPD1, PFDN2, CSNK2A2, ASS1, VAMP8, CTTNBP2NL, PARD3, RSU1, RELA, RYBP, GNAQ, CUL5, DDX3X, PIN1, AUP1, ZNG1F, AFG3L2, PSMB1, PKN2, DOP1B, RPL4,
CCNB1, PDCD4, SMC2, SH3GLB1, ECPAS, KHDRBS1, CCT2, AP3S1, UBE3C, FKBPL, VPS25, TFAP4, DYNLRB1, PKM, ATG3, VTI1A, BRWD1, EEF1G, PRPF6, SFT2D2, ZW10, RANBP1, ABR, CPNE1, MPDZ,
BLOC1S1, LETM1, CLASP2, SCAMP2, MAPK14, CISD2, PPP5C, TRIM28, GOLPH3, AMFR, ATM, LMAN1, TNK1, POLR1G, TMPO, PLEKHA1, NAPG, TLK2, SCO2, ATG7, DPM1, EIF4A1, PPT1, EIF3I, DOCK6,
CALM1, VPS4B, SH3GL2, RPL18, MLLT10, ARL1, PSMA3, PSMD13, SNX5, GNB1, PER1, RPL12, PLEKHG3, PATJ, FAR1, ARAP3, LYN, SMARCA5, UQCRC1, STRN, CENPV, PPP2R2A, LEMD3, CLTA, SYNGR1,
RB1, RAB18, GDI2, RBL2, UBE2D2, POLR2L, VPS26A, SPTBN2, CHMP6, FBXO8, CUL4B, ATAD3B, ATP6V1G2, ATP2B1, CDC5L, KPNA4, GADD45GIP1, CREB3L2, SNRPF, USE1, SLIRP, SLC25A10, CPLX1, STRN3, PLK1,
PLEKHH1, SFXN1, UNC45A, SV2A, SPATA24, ARIH1, PSMD14, FBXO22, PIK3R1, MRPS34, SCAMP3, ZWILCH, PCP4, STXBP2, AP3B1, AHSA1, OGT, STX16, RABGAP1, RPLP2, FAF1, PDZD8, TPX2, KIF5B, TRIM21,
IMMT, MAD1L1, COPG2, PPM1G, USP19, SPRR2A, MSH6, ACTN4, PLS1, FBXL17, PHLDA2, SLC25A4, PRKAR2A, SCFD1, DPYSL2, RPL3, DSP, EXOC6, SRSF2, NUP50, EEF2, CDKN2A, WASL, MAP1S, GNB3,
POLR1E, NEFM, EDC4, GCDH, SNX2, AHCYL1, PPP6R1, PGK1, UBE2D3, USP47, EXOC4, UBE2C, PRKCD, APC, WLS, RAB3GAP2, RAB6A, FBXO33, GBF1, GOPC, IPO7, MAPK8, HSPA5, CCDC47, BLOC1S4,
RASAL2, MON2, RAB33B, CNPY3, PPP3R1, ANAPC5, STAT5B, ARFGEF1, ARF6, EPB41L2, UTRN, RACGAP1, BCR, PRKAG1, CHD4, SPC25, TUBB2A, RPS27, LONP1, ATP6V1E1, RACK1, STX18, SPTLC1, DNAJB6, CKM,
ARHGAP8, NCAPG, SLC37A4, GNAI3, EIF2B3, EXOC2, ST13, CDC42, ANAPC16, DIAPH1, AP3M1, ESPL1, BIN1, SLC5A3, GJB2, RIF1, SEPTIN8, SEC61G, PSMD5, SNX7, LYPLAL1, MRPL16, ALDOA, TPI1, AP2M1,
PPP6C, FGD3, KIFC1, UBE2D1, BCOR, AP1S1, SEPTIN11, VPS35, FBXL19, EIF2S1, NOS2, TLK1, PCTP, CADPS2, TRIM24, CDC37, RAB9A, UBA52, PCGF1, SLC25A18, NF1, ARHGAP1, COP1, RIMS1, PGAM1,
PNKD, MPO, ATP5PB, FBXW8, SGPL1, TJP2, PDCD6, GHR, EXOC7, CFL1, HSP90AA1, DOT1L, PCP4L1, CDC25B, C3, HCFC1, HACL2, COPB2, MVP, ALB, PSMB4, ARHGAP35, TFRC, KANK1, LOX,
PPID, NEDD1, LMAN2, RPL7, UBA1, MYO6, LNX2, PTGES2, TMED10, FBXO31, ANXA2, LMO7, XRCC6, XPO4, NUCLEOLIN, EPB41L5, MLLT1, SH3BP1, SNRNP40, RAB11B, H2BC13, NDUFS1, TM9SF2, HNRNPUL1, RAB1B,
RAD23A, RFC2, CCNF, SSR1, AKT1S1, CUL1, SERPINH1, MSN, SMN2, KLC1, MCM7, TAOK1, TUBGCP2, TP53, IGF2BP2, EXOC8, PSMB2, CCT5, MARS1, BCL6, PTPN11, FBXL16, CSE1L, ATR, CEP290,
GTF3C2, POLR1D, UNC93B1, LSG1, MRPS22, CCND1, FASTKD4, SCP2, PJA2, RPL8, TAGLN2, CYB5R1, TAP1, ERCC3, EIF2B2, U2SURP, RAP1GDS1, CDK17, HRNR, DYNLL1, HIVEP2, GOLT1B, ZMYM4, CTSA, STAG1,
KPNA2, PTP4A1, SNRNP70, AIDA, FBXO38, MAGEA11, RNGTT, ARHGEF26, SSR3, TSC1, GRB10, TBC1D1, YWHAZ, PCK1, RAB8A, VPS33A, PTPN14, TRAPPC4, VAMP3, FBXO9, LAMTOR3, KIF4A, RHEB, CDCA3, TWF2,
NFKBIA, EIF3E, NSF, TTC1, GTPBP1, GNA11, ERGIC3, AP2A2, PML, CHUK, PER2, NDUFS2, CRISPLD2, RPSA, ANAPC7, ANXA4, PHLDA3, SEC61B, MASTL, ACSL3, FBXL12, RAB14, FAM186B, SLC25A13, GOLIM4,
VPS29, FBXW2, HIVEP1, CHMP5, TUBG1, SNPH, CLPP, OSBPL10, AIFM1, TEC, FGD4, KLHL22, FLII, GTF3C1, NEXN, TXN, ECH1, TUBA4B, AMBRA1, STARD10, TCP1, CUL3, COX6C, ZWINT, IDH3A,
NOMO3, ANXA1, FANCD2, IQGAP3, FLNB, GLCCI1, IKBKG, HTT, NEDD4, HLA-B, DNAJA2, ARHGEF10L, RABL3, IGF2BP1, KNTC1, EHD1, SLC25A11, ENO3, CDK5, CHCHD3, SH3GLB2, STK38, CCNB2, HSPA1B, ATP6V1B2,
ARHGEF2, SYNE2, BLOC1S2, WASF2, XPO7, RAF1, ZC3HC1, BAIAP2, TOP1, PSMB9, TRMT1L, PRDX1, VPS28, DNM1, SMC4, GOLGA2, SLIT2, GPS1, SELENBP1, TRIP13, EEF1A1, THBS1, YBX1, NDUFAF4, PIK3R4,
RFC5, FBXW11, GEMIN4, FSCN1, RPL35, PPM1A, NFKB2, RABL6, AGGF1, MED21, SEL1L, MAIP1, CHMP1A, RNF213, HAUS3, LAMTOR5, POLR1A, RAB13, HIP1R, SDHA, AIP, STX3, GAPVD1, GRTP1, SMYD3,
RFT1, PSAP, TMOD3, OXSR1, PTPN9, CCT6B, VDAC1, FBXO30, FBXO17, PSMA4, FBXW7, NAAA, RCOR3, ZRANB1, AAR2, EZR, ARFRP1, BCAP31, GSTM1, FKBP8, KLC4, ANAPC10, CPS1, YWHAQ, RPL36,
JAK1, OBSL1, CAPZA2, TTC9C, FBXO34, DDX20, NEDD8, CALR, SCYL1, LGR5, CCT4, FBXL7, STX7, CUL4A, TUBB8, PTK2, NRBP1, FBXO28, PARP1, PRKDC, MOB4, PSMA1, TUBA1C, USP7, PSMA2,
BCAP29, RAB5B, MSH3, SNTB2, ARAF, ANKFY1, BAG6, KANK2, LTF, PIP, RPS4X, ATP6V1G1, GM2A, TOMM70, VPS52, LATS2, RAB19, TIMM10, DNM2, CCN1, CASK, NUP133, AMOTL1, RUVBL1, MLLT11,
PSME4, LAMP1, EED, CYB5R3, SLC30A9, MTA2, PDS5A, STX4, ZNF281, GH2, CORO1C, EIF5A, NUDC, DOCK5, TOMM34, RBX1, TUBA4A, PPM1B, HNRNPM, NDUFS7, CHCHD6, IKBKB, UBE2K, IPO13, AKAP8,
GIGYF2, PSMB3, USP8, DDX52, RHOT2, HNRNPA1L2, MAP1B, ATP5F1D, ZMPSTE24, PSMD3, EEF1B2, JAK2, CTNND1, RAB7A, TXLNG, DNAJC11, IDE, SAR1A, PSMB6, CTTN, CKB, FBXL22, RPL23A, DCAF7, HSPA6,
TECR, RAP2B, ANKAR, LPCAT2, AURKA, BCCIP, YWHAB, STXBP3, USP37, BZW1, VASP, PRL, FKBP4, PPP2R5C, NFKB1, SHOC2, RPL6, NEU1, ALDH1B1, DYNLL2, CDK11A, HASPIN, LRPPRC, SLC1A5, VPS16,
PSMD10, BLOC1S6, SSR4, YKT6, MAX, SARS1, XPO5, MYO5C, EPHA2, CACYBP, PTRH2, SMAD4, FBH1, GID8, SCARB2, CDC20, STXBP4, RAE1, FLOT1, IQGAP2, IST1, VPS37B, ANXA11, SMG7, CCDC85C,
AP2B1, DCTN3, CAB39, RUFY1, PSMB5, RANBP2, PITPNM1, TDRD12, EPS8, GPHN, TSG101, RAB25, PSMD4, PPP1CA, RPL27, RAPGEF4, UQCRC2, MAPK7, CDIPT, GH1, IFFO2, PPP6R2, ABI1, ANKHD1, KIF11,
MORC3, UBR4, ECSIT, PRKAA1, EGFR, HELLS, BAG3, FBXO46, ATAD3A, SQSTM1, RPN1, SQOR, MMS19, TYMP, CDKN1A, PPP1R12A, UBR2, PPL, COX5A, RFC3, RPN2, VIM, PRPF8, ACAP2, SEPTIN10,
RAB17, KPNB1, PCBP1, SCNN1D, CHP1, DNMBP, TIMM50, EIF2D, GLMN, PIGR, CALU, KDM2A, HAX1, CPT2, TJP1, CDC42BPB, ANXA7, ECD, HSPBP1, HBA2, ALYREF, MDM2, ERLIN2, BPNT1, RPL19,
PABPC1, PYCR3, DUSP3, BET1, DHRS7, RAB3C, ARL15, SERPINB5, FBXO16, CCDC6, PAFAH1B1, TNS2, TBC1D17, PTPN13, CALB1, COX17, EXPH5, PLEK2, ATP5PD, ATP5MF, CUL9, MOB1B, TERF1, CDC42SE2, YWHAH,
CSNK1A1, LMNA, PLEC, COPG1, ATP6V1C2, BAZ1B, ARL8A, MOB1A, VAPA, ANXA9, SNX13, ZNF121, FBXL21P, HSPA8, ARL6IP1, BIRC2, MAPKAPK3, TELO2, GEMIN2, RTN3, RPP30, DHCR7, SNX27, PPP2R1A, EIF2B1,
TBK1, DTD1, PPP1CB, POLR2H, ARB2A, STIP1, SNAPIN, ATP5F1A, TTC4, FBXL15, RABL2A, STX5, CHEK1, COPS4, TAOK3, PGD, MYO10, XRCC5, DDX5, PSMD7, STEAP3, TP53BP1, NSMCE3, HNRNPA0, CDKN1B,
TBC1D15, FLG2, MAPK13, RPAP3, PSMC3, SNRNP200, RPLP1, HDAC1, CNTNAP2, ELOC, CDK2, EPS8L3, MLLT3, RAB11A, RBBP4, TMED1, ATXN10, GPRC5A, SUCLG1, RPS6KA5, FH, MAPK1, CALCOCO2, CDC42BPG, HOOK2,
SPAG5, TARS2, TRAF1, TRIM29, CEP57, PALM2AKAP2, MAP2K3, FANCI, RPS14, ANAPC11, FBXO41, VAMP7, FBXW5, WDFY3, BRCA1, DNAJA4, ASAH1, RABEP1, ABL2, PKMYT1, GIGYF1, ANAPC13, NUDT3, OXCT1, DNAJA3,
RCN2, UBC, SIAH1, NEK6, SH2D3A, UBXN7, GRIPAP1, NDUFS3, RIN1, COPS6, ARAP1, PPP2CA, BUB1B, DOCK1, STXBP1, EPHB2, PSMA6, DYNC1I2, COPS3, SPRR2E, MAPKAP1, ZMYM2, SNX3, HADHA, NDUFA8,
RPL23, RAB3GAP1, GLI1, RPL29, GLI3, SERBP1, PNMA2, VAT1, STX17, CCNA2, KIF20B, CTNNB1, VPS36, NFKBIE, SCFD2, ACTB, STARD7, MYC, HMMR, NRDC, DYNC1LI2, NUP98, COG4, MAP2K4, RAB20,
DAB2IP, TMEM109, SNX15, ATP5PO, RAB1A, NUAK1, RTN4, CDK3, STAT6, PPP4R3A, PEBP1, TAP2, SEPTIN9, CIB1, RPL22, DHX15, DDB1, COPS5, FIG4, RALB, EHD4, IDH3G, SGK3, PHB2, AKAP8L,
FLNA, SEC61A1, PPP1R7, SUN2, FBXO45, SHB, UCHL3, DST, SLC25A1, ATP1B3, TUBGCP3, TSPAN10, RAB23, SEC23A, NAPA, HNRNPU, NONO, SPRR2B, POLR2A, RNF2, SNAP29, CANX, GCM1, URGCP, PSMD1,
FBXO15, TNPO2, VRK1, HACD3, GNAI2, FER, SPECC1L, DYNC1H1, PITPNA, TMED2, ATP6V0C, CA2, RRM2, GOLGA7, MAP2K2, PSMD6, TBC1D4, CKAP5, COPB1, FBXO2, ZNF609, POLR1B, IGHG1, DNAJA1, VPS4A,
GRB2, TOMM22, SUGT1, RPL5, EMD, SMAD2, PHB1, PLA2G4A, MVB12A, GLYR1, CDC26, PLEKHA5, RSF1, VAPB, EIF4ENIF1, COPE, IQGAP1, ATP6V1H, DYNC2I1, PLOD1, CSH1, NEK2, CDK13, PPP2R5E, ANAPC4,
LANCL1, ATG5, STUB1, SWAP70, GAA, CAND1, SVIL, CCDC22, HSPB1, PGRMC1, STOML2, ZMYM3, FBXL2, ERC2, MAPK8IP3, AGK, XRN1, EEF2K, RPS6KA1, FBXL8, SFT2D3, CCDC124, WASHC5, SMC3, ACTL6A,
BTG2, CLCN7, UPF1, NSUN2, RHOA, SYK, SRPRB, DEFA1, ATP6V0D1, KIF24, NCAPD3, PDCD6IP, ERLIN1, MCM2, PSMD8, KIF2A, NDUFA13, ARL5A, CLTC, SH3BGRL2, GDI1, PSMD9, TBC1D10B, PFDN5, ASPH,
MAPKAPK2, FBXL6, GNB2, PSMC6, ARF1, VBP1, SSBP1, HNRNPK, RANBP17, SEC22B, MYBBP1A, DSG1, IPO4, HLA-C, SUMO2, UCHL1, REPS1, PMF1, REL, SMAD3, PIP4P1, TLN1, FBXL3, CHORDC1, TIMM23,
HNRNPA1, SNAP23, TTI1, AP1G1, USP28, MOGS, SNX17, CENPE, TUBB3, TBL1X, COXFA4, NUP188, OSBPL11, SCAMP1, EIF2B5, ARL8B, HIP1, OSBP, FBXO27, RPS28, ATP5PF, TNPO3, CCNO, SLC25A12, PSME3,
CRY2, TRPS1, ARCN1, SACK1D, PCYOX1, TNFAIP8, PCBP2, STAT1, CEPT1, CDKN1C, DYNC1LI1, AHNAK, RING1, SF3B3, OLA1, PPIA, UBE2V1, ANKRD11, GBA1, ABCB7, IRAK1, DIMT1, VAC14, CCT8, HUWE1,
CDK4, TMX1, ATP1A1, CDC34, IRF9, TM9SF1, YAF2, BORA, ANXA3, DGKK, DDAH1, RAB43, SNX12, CNTNAP1, WASHC2A, GRK5, ARHGAP17, RPS6KA3, HSP90AB1, ARHGAP18, KNSTRN, IPCEF1, ARHGEF1, GPC4, RPL26,
EPHX1, RALA, AASS, PSMD11, SMARCC1, MYO9B, MAG, HNRNPD, SEPTIN2, TTC27, SLC25A6, RPS6, TBC1D9B, CPVL, PSMB10, DYNC2I2, YIF1A, SEPTIN7, PSMD2, MTPAP, AFDN, RHOG, RMND1, EPS8L2, TOP2A,
RAB2A, ANKRD28, KDM2B, KLC2, HNRNPA2B1, CCNG2, CCT6A, OSBPL8, IQCB1, SNX1, SLC25A3, PPP2R1B, SLC25A33, DCTN2, SNF8, CIZ1, UBR1, PITPNB, FBXO3, PELO, VAMP2, BOLA2, ERGIC1, RPL17, FLNC,
FOLR1, ITGA11, RAC1, WEE1, DCD, STRIP1, KBTBD7, TP53BP2, DIDO1, RAB5A, STX12, GTF2I, EIF2B4, CDC27, IKBKE, COG5, CUL2, SPECC1, TOM1, POLE, ALDH18A1, CLPB, CHMP1B, C1QBP, RAB5C,
ELMO3, ARL2, GOLPH3L, EEF1A2, SVOPL, CDC25A, ATP5F1B, CDK1, MTOR, CLN5, ANXA5, NUP205, ETFA, XPO1, COMMD3, NEK9, TRRAP, DDX19B, ROCK1, APPL2, RPS3A, IRS4, MISP, ETV6, DNM1L,
GTF3C4, BRWD3, ITPK1, RAB35, ABHD12, EXOC1, BAX, SNX6, ATP5MG, CHD3, COLGALT1, CSNK1D, GOSR1, CUX1, RNH1, CLPX, UHRF2, ASPSCR1, CUL7, MSR1, RHOF, SLC3A2, DHRS7B, ATP5F1C, RINT1,
NUP153, PSMC5, HSPH1, HADHB, SEC31A, HM13, EPRS1, MLF2, PSMA5, IDH3B, PLEKHF2, IMPDH2, COPZ1, PSMC1, CRY1, SDF4, RUVBL2, CCNE1, P4HA1, CREBBP, CCDC50, RPL21, SCAMP4, SYNJ2BP, PEA15,
PSMF1, SACM1L, TSPYL4, DAD1, VPS39, MAPRE1, IPO9, TUBA1A, ERGIC2, VPS18, PGAM5, YWHAE, ATP6V1D, TUBB, BTRC, CKMT1A, CHMP2A, KIF1A, ANAPC1, BMAL1, MAD2L1, TUBB6, TUBA1B, DAGLB, RANBP9,
AURKB, MSH2, MYO1C, PTK2B, CCT3, CHTF18, LRCH4, PPP2CB, PSMB7, PPP1R9B, ADAM10, ELOB, MYOF, FERMT1, NAP1L1, RPL13, PTPN6, LTN1, FBXW4, RAN, GUK1, RPS6KA4, PSME1, KDM1A, WDR77,
CCP110, POLDIP2, FNBP1L, RBL1, SEPTIN14, VCP, SYN2, FBXO32, STARD5, QDPR, ACOT8, SKP2, CPNE3, ATP6V1C1, GSK3B, LDHAL6A, BAZ1A, NR1D2, CKS2, TTC19, SNX9, CDC16, BAG2, GAPDH, DRC4,
WASHC4, MARK2, ILKAP, GLI2, SMC1A, DGKQ, ANXA8, HIRIP3, FBXO25, RIC8A, PGRMC2, FBXO11, VTA1, CCT7, PRLR, RAB10, STK39, FBXO6, PIK3C2B, GCN1, PLEKHA2, BLOC1S5, VDAC2, TUBB4B, FKBP5,
MLLT6, FBXO44, HDAC2, ARF4, FBXL4, TGFBRAP1, KLHDC2, DTNBP1, ANAPC2, HOOK1, ATXN2L, GTF3C5, HSPA9, SMG5, STAT5A, ELP1, BNIP1, MAP4K1, PALS1, EML3, GIMAP5, NKIRAS2, STAM, SLC27A4, RHOT1,
PACSIN2, GALC, MAPK3, PSMC4, ARFGEF2, CCNE2, LRBA, EFTUD2, NUDT16L1, PTPN1, MTSS1, RRAS, YWHAG, MCC, ACSF2, ZFYVE1, HGS, FBXO7, ELAVL1, FBXO5, TUBB4A, TRAPPC3, UBE3B, FBXW9, MDH1,
AP2A1, ATP5MK, GOSR2, FYCO1, NOP56, TRAPPC5, NDUFA5, SNX4, ANXA8L1, TMEM33, FBXL5, DDX1, FBXO42, ICAM2, MYO9A, MTIF2, VPS11, ERBB3, BSG, ATP2A2, UFL1, CCDC8, CERS2, PTGES3, ACOT11,
SLC25A5, WDFY1, PREB, POLR2B, LRP10, SHD, KRTCAP2, NRAS, MED6, RANGAP1, ANXA6, NCSTN, PCNA, VPS33B, PLA2G4B, RPL15, PDCD10, HAUS1, FZR1, CDC23, SLC16A1, PICK1, PSMA8, UHRF1, M6PR,
GNB4, CDK9, TLN2, TMEM192, SUZ12, ACTR3, CNN2, USH1C, TXLNA, NF2, PLOD3, PSEN1, CKS1B, PDCD2, ANGPT2, PSMC2, ULK3, RCOR1, AP1M2, PSMD12, RASSF1, USO1, NDUFAF3, ADRM1, ZFPL1,
STK25, PSME2, PDS5B, LAMP2, LGMN, RAP1A, GNAS, PPP1CC, ILK, FBL, XPOT, GANAB, CYB5B, RABAC1, MYH9, ALG1, EXOC5, VPS45, PDLIM7, HSD17B12, ATP6V1A, ESYT2, GTF3C3, STAT2, HIGD1A,
AP3D1, HNRNPF, VPS51, TMEM205, PRKAB1, SUFU, NIBAN2, USP9X, STRN4, COX4I1, LIN7C, FBXO4, HNRNPDL, NFKBIB, EP400, POLD1, WDR11, PHGDH, DNAJB1, RRBP1, PLIN3, FRMPD3, WDR26, SNX8, SEC16A,
BTG1, PSMA7, MYO7B, VIPAS39, SPTBN1, RRAS2, FAM162A, SIGMAR1, WASH2P, NAGLU, EXOC3, MOSPD2, STAT3, RAB21, ERBIN, SNX14, RASL11A, COG3, STAMBPL1, PRAF2, CDC25C, UBE2B, OAT, PLEKHA7, KLHL12,
IARS1, NIPSNAP1, VAV2, PSMB8
